Disease: Congenital emphysema
Species: Homo sapiens
Database: DisGeNET, all sources
UMLS: C0265797
Class: Congenital Abnormality

Score below 0.1, mostly text-mined (40):
IFNA1, IFNA13, TNF, HMGB1, IL6, TRIM21, TNFRSF12A, APRT, TNFRSF8, DEFB1, DNASE1, ELN, HAS2, HLA-DQA1, HSPA4, IFNG, IL17A, CXCL10, MFAP1, MICB, MMP2, MMP9, MSH5, PITX1, S100A7,
SOAT1, TIMP1, TLR4, SOCS1, EIF2B5, TREX1, WWTR1, CHST11, RTRAF, TLR9, TRIM39, IFNK, RPP21, TRIM39-RPP21, MICA
